# MED25

Organism: Homo sapiens
Source: miEAA, NPInter mature

microRNAs (8):
- hsa-miR-1224-3p
- hsa-miR-185-3p
- hsa-miR-3184-3p
- hsa-miR-324-3p
- hsa-miR-423-5p
- hsa-miR-4306
- hsa-miR-4644
- hsa-miR-665
